SOX15 (SRY-box transcription factor 15)
Homo sapiens, ChEA3 tissue library, adipose

Content: genes co-expressed with the factor in samples of this tissue

Co-expressed genes (300):
ARFGAP1 SLC35A2 GGN CBX4 SLC9A5 ELK1 KCTD17 ZNF628 RABEP2 CBX8 SLC22A17 ZMYND19 DAPK3 NAB2 ZNF408 IER5L CPLANE2 LRRC73 TCF3 HOMER3 ZNF579 SYDE1 PANX2 PSD VASN
POFUT2 U2AF2 YIPF2 MEN1 PTBP1 TRAF7 PAK4 NACC1 P3H4 ZNF598 B3GNT9 TM9SF1 BASP1 RAVER1 SIRT6 CHST14 ZNF668 MIF TMEM240 GNB3 SH3GL1 SPATC1L CACNB3 PPP5C PPP1R37
SCARF2 PDLIM4 KCNK1 VARS1 NCDN GPSM1 FKRP CTB-50L17.10 YIF1A CANT1 SCYL1 PLOD3 SPATA2 UBALD1 SPSB2 SEC13 KLHL17 DOHH KLF16 CDR2L SLC39A13 SLC35B2 PRSS53 PORCN MPG
NAT14 CKAP4 ADAT3 MOGS MYPOP COLGALT1 EMD SDF4 VKORC1 EFEMP2 PPP1R18 AJM1 SERPINH1 ZNF497 YIF1B AP3D1 TMEM250 TEKTIP1 BAX ZNF574 TMEM115 CLEC11A ERCC2 GNB1L PRAF2
RAB34 HSD11B1L CHPF2 EVA1B CARM1 SELENOM EMILIN1 RBM42 MAGED1 P3H1 NT5DC2 KCTD5 BCAR1 QSOX1 MAP2K2 TAF6 LLGL1 RABAC1 CACTIN DVL1 P4HB MEIS3 CERCAM ZNF784 DDA1
CSNK1G2 ARHGEF18 CBARP PROB1 NTMT1 TBL3 JOSD2 SPINDOC CACNB1 EIF5A CD276 TICAM1 TRPV4 P3H3 ARHGDIA TPRA1 TGFB1I1 LMAN2 MICALL2 MYDGF GNA11 ARHGAP39 DLG4 GPR173 CLIP2
KTI12 CHMP1A MAMSTR SLC52A2 C11orf24 IRF2BP1 PUF60 NXN FBXW9 TAX1BP3 RBM10 TRIM28 SPRN FSCN1 AP2A1 HAGHL RELL2 DYNC2I2 MNMIP1 PLCB3 KIF3C RIC8A ASB6 ACD PPP4C
PFN1 LRP10 GRIN2D LRRC42 GRIN3B AP2S1 CCDC102A DRAP1 TMUB1 LRWD1 ARF1 FKBP10 TMEM79 IER5 SCRIB NOL6 GALK1 PPP6R1 SNAPC4 NSMF AGPAT1 PAPPA SLC75A1 MED26 CLSTN1
DNAAF5 MARVELD1 TLCD3A COL1A2 IFI27L2 LOXL1 RHBDL1 SMPD1 TRIM11 ENTPD7 TSPAN5 MMP14 NXT1 C11orf68 BBC3 SLC67A1 ENTREP3 ABHD16B PTK7 SZRD1 MGAT4B KHSRP ANKRD34A GMPPA DKK1
PLXNA3 FN1 MYBBP1A SMARCD3 RNH1 SAMD4B GPR137 LRRC59 POGLUT2 SCAMP4 RPUSD1 RPLP1 GMEB2 IRAK1 SLC4A3 FBXL12 SOX12 FAAP100 SEC61A1 DUX4L26 RHBDF1 ALG3 FZR1 CAPN1 GOT2
ADAMTS2 SRM MARK4 CNN2 NCS1 FIZ1 NRSN2 CTDP1 RARG B4GALT3 POLD1 MBOAT7 TSPAN17 TRMT61A HSPBP1 TPM2 ATAD3A MLLT1 RTL8C DDOST TRAM2 CCDC74A TSC22D4 FKBP1B ANO7
DOK4 B3GAT3 POP7 STC2 RCN3 LRRC8E LSM14B SIGMAR1 SEPTIN9 WRNIP1 ZNF771 USP35 CCDC137 MIB2 CAVIN3 SSBP4 ZYX SRC ZDHHC12 REEP4 NLGN2 TMEM198 ITPRIP ITM2C LYPLA2
